# PIAS3 (protein inhibitor of activated STAT 3)

Organism: Homo sapiens
Source: TFLink, small- and large-scale evidence

Targets (4):
- STAT3 (signal transducer and activator of transcription 3)
- ESR1 (estrogen receptor 1)
- MUC1 (mucin 1, cell surface associated)
- ATF1 (activating transcription factor 1)
